GO term: DNA topoisomerase III-beta-TDRD3 complex
Species: Rattus norvegicus
Database: Gene Ontology annotations
Description: A protein complex that has DNA topoisomerase type I and RNA topoisomerase activities.
Identifier: GO:0140225
Synonyms: Top3-beta-TDRD3 complex
Parent terms: is a protein-containing complex
Aspect: cellular component
Evidence codes: IBA biological aspect of ancestor; IEA electronic annotation; ISO sequence orthology

Genes annotated directly (2):
- Tdrd3 (tudor domain containing 3): part of, IBA; ISO
- Top3b (DNA topoisomerase III beta): part of, IEA; ISO
